Organism: Bos taurus
Source: Gene Ontology annotations
Aspect: biological process
Evidence codes: IEA electronic annotation; ISS sequence or structural similarity

Genes annotated directly (3):
- NCKAP1L (NCK associated protein 1 like): involved in, IEA
- SH2B3 (SH2B adaptor protein 3): involved in, IEA
- SOD1 (superoxide dismutase 1): involved in, ISS

Further genes annotated to more specific terms (55):
KCNQ1, BCL6, ATP5IF1, LYAR, TAL1, AHSP, HBZ, CDK5RAP3, SMIM1, DMTN, UFL1, GATA1, SLC15A4, HBB, HEATR3, HBE2, EPO, CEBPG, KMT2E, JAK2, TRAF3IP2, XKR8, G6PD, MYB, ANXA1,
HBE4, LOC107131172, HMGB1, BAP1, KIT, E1BAP8, HBG, SLC25A38, ZFPM1, CASP3, RCOR1, IL6, MED1, MPIG6B, HBE1, FLVCR1, A0AAF6YQ55, CDIN1, HCLS1, UBA5, ABCB10, HSPA9, HBM, AMPD3, HBA,
NEMP1, HMOX1, SLC25A5, PLEK2, SLC1A5

GO term: myeloid cell homeostasis
The process of regulating the proliferation and elimination of myeloid cells such that the total number of myeloid cells within a whole or part of an organism is stable over time in the absence of an outside stimulus.
Identifier: GO:0002262
Parent terms: is a immune system process; is a homeostasis of number of cells
Child terms with annotated genes: neutrophil homeostasis (5); mast cell homeostasis (1); erythrocyte homeostasis (51); monocyte homeostasis (1); eosinophil homeostasis (1)
